Regulator: Zdhhc15 (zinc finger, DHHC domain containing 15)
Organism: Mus musculus
Source: RegNetwork

Targets (3):
Tcf3, Zdhhc15, Tox3
